GO term: citrate transmembrane transporter activity
Species: Arabidopsis thaliana
Database: Gene Ontology annotations
Description: Enables the transfer of citrate, 2-hydroxy-1,2,3-propanetricarboxylate, from one side of a membrane to the other.
Identifier: GO:0015137
Parent terms: is a tricarboxylic acid transmembrane transporter activity
Aspect: molecular function
Evidence codes: IBA biological aspect of ancestor; IDA direct assay; IMP mutant phenotype

Genes annotated directly (2):
- AT1G51340 (MATE efflux family protein): enables, IMP PMID:18826429; IBA
- FRD3 (MATE efflux family protein): enables, IDA PMID:17351051; IBA
